Set: attempted
Species: Homo sapiens
Database: Harmonizome dataset GeneRIF Biological Term Annotations
Set type: biological term
Association: gene-biological term associations from literature-supported statements describing functions of genes
Measurement: association by literature curation

Genes (16):
- SLC6A4 (solute carrier family 6 member 4)
- ABCD1 (ATP binding cassette subfamily D member 1)
- PRODH (proline dehydrogenase 1)
- HEXB (hexosaminidase subunit beta)
- TPH2 (tryptophan hydroxylase 2)
- TH (tyrosine hydroxylase)
- TP53 (tumor protein p53)
- MTHFR (methylenetetrahydrofolate reductase)
- DDC (dopa decarboxylase)
- HTR2A (5-hydroxytryptamine receptor 2A)
- BDNF (brain derived neurotrophic factor)
- HEXA (hexosaminidase subunit alpha)
- CRHR1 (corticotropin releasing hormone receptor 1)
- TGOLN2 (trans-golgi network protein 2)
- COMP (cartilage oligomeric matrix protein)
- HSPA9 (heat shock protein family A (Hsp70) member 9)
